# cell size: increased (ethanol)

Organism: Saccharomyces cerevisiae S288C
Source: Saccharomyces Genome Database phenotype annotations

Genes whose perturbation gives this phenotype (1):
- FAR1 (cyclin-dependent protein serine/threonine kinase inhibiting protein FAR1): overexpression, classical genetics PMID:15520229

Parent terms: is a cell size: increased
